NONHSAG053599
Homo sapiens, miEAA, NPInter mature

microRNAs (5):
hsa-miR-133b, hsa-miR-138-2-3p, hsa-miR-149-3p, hsa-miR-192-3p, hsa-miR-215-5p
